# ELF5

Organism: Homo sapiens
Source: Harmonizome dataset ChEA Transcription Factor Targets
Set type: transcription factor
Association: target gene-transcription factor associations from low-throughput or high-throughput transcription factor functional studies
Measurement: association by data aggregation

E74-like factor 5 (ets domain transcription factor). The protein encoded by this gene is a member of an epithelium-specific subclass of the Ets transcritpion factor family. In addition to its role in regulating the later stages of terminal differentiation of keratinocytes, it appears to regulate a number of epithelium-specific genes found in tissues containing glandular epithelium such as salivary gland and prostate. It has very low affinity to DNA due to its negative regulatory domain at the amino terminus. Several alternatively spliced transcript variants encoding different isoforms have been described for this gene. [provided by RefSeq, Jul 2011] (NCBI Entrez Gene Database, 2001)

Genes (1054):
HIGD2B, DNPEP, ZMYND8, LMNB2, EMSY, ZRANB2, GPC6, KLC2, LPIN2, PREP, CNOT6L, MTRES1, TAF2, GPX8, UBALD2, NDRG1, GARS1, PBX3, FLJ33534, NABP2, ZNF846, PFDN5, ALPL, DDX21, PLAGL1,
MGST1, TADA2A, CLEC3A, ZNF469, HSPE1, MRPL1, UTP23, SOX10, SEMA4B, COQ3, THRB, NSD3, ACOT2, SOCS4, ASIP, RPS3, SCAF8, YAP1, TFRC, HIKESHI, HNRNPF, ACOX1, PYROXD1, FIBP, PSKH2,
AQR, C2CD3, LINC00029, SYT15, FYRD1, FBXW8, SCRN1, SDHD, ALDOA, RNF217, TOB1, GSTCD, ACER3, GDF10, AP3B1, ESRP2, SMARCAL1, PSMA6, TIMM8B, ZBTB40, RAB2A, C1GALT1, STEEP1, ERLIN2, TENM2,
TP53I11, ZNF341, RGS9, REXO4, LOC642131, PURB, KMT2C, CRACDL, ANKRD35, MALAT1, BRD9, DHX33, CAPN13, NPY1R, RNF146, STX3, PSCA, NSUN3, OPCML, FTMT, ST6GALNAC1, RASAL1, MYOF, CIMAP1A, MXD3,
ATP6V1H, ZNF496, STAM2, FOXC1, SNAPC1, NCOA4, NUDT5, SF3B2, GNB3, CUEDC1, SEC24C, RSPH1, HCN1, PMS2CL, PGBD4, MYCBP, ZNF664, REEP3, TAF7, MLPH, UCA1, ZSCAN20, BRSK2, ZNF750, RAG2,
SLC16A14, PLXND1, KYNU, IGF1R, FOXP4, SNRPB2, AP5M1, NHERF1, UBE2L3, ASB1, ST3GAL4, ASF1A, SACM1L, TRIM7, HEATR1, HINT1, DELE1, ZNF668, GMFB, TUBA1A, LOC100129940, CFL1, JRK, ING1, KCNJ9,
ERBIN, RBM34, UTP18, PHF8, IKBKB, TBL1XR1, SDR39U1, DBNDD2, NDC1, FBXO5, RPH3A, ZMYM4, NOC3L, ASB7, ARID5B, CHCHD2, SEC11B, CLMB, YEATS2, EIF3H, ZNF488, LNX1, LY6S-AS1, FCHSD1, ZNF383,
NLN, CYBC1, GREM2, UVSSA, GCOM1, SHB, ZKSCAN1, BAZ1A, LDLRAD4, PRRC2B, EIF1B, GHR, AMN1, NCBP2, OSER1, PBOV1, PIBF1, LHPP, AK2P2, PRKCB, LMAN2, YARS2, LRFN5, SCOC, HSPA8,
ADGRL4, VDAC1, DMXL2, NTM, SNHG11, DYNLRB1, CABP1, FBXL9P, MCAT, SLC25A14, ALPK1, ELOVL5, WWP1, BTAF1, SPPL2A, IL18, ZNF623, CSF1, EDN1, URB2, GATD3, PRICKLE2, XG, LOC646813, SCAF11,
SPRED2, OK/SW-CL.36, RUNX1, SLC52A3, DERA, ZNF703, CHSY1, C9orf163, RNF11, CHFR, ZMAT2, NME1, OXR1, AVPR2, DLX3, POU6F2, ARF6, DHX15, RPL37, TEAD4, RB1CC1, KANSL3, C16orf82, TMBIM4, C2CD5,
FADD, MTA2, RUNX2, UNC45B, LLPH, SCNM1, ACOT4, NAXD, FOXD2, CPEB3, SMG8, RBBP5, ARHGEF3, NCR2, BMP7, SPINK4, HARS1, SPATA12, CCN4, ZNRF2, ERC2, PPARD, PIGB, RPS20, EHF,
TNS3, RLF, RAD50, TPBG, FIS1, WNT5A, TNRC18, S100A9, MYO18A, PSEN2, GTF2F2, DHRS1, TLCD5, YTHDF3, INTS13, COPS2, USP3, G2E3, MED23, SFPQ, FMO5, MOCS3, MLLT3, KRT36, GFPT2,
PIP, GEN1, SLC1A1, SDCBP, IL9, KLHL20, ISG20L2, MTMR9, SLC45A4, ANKK1, ERICH5, TCP11, SRCIN1, RRS1, MAF1, GRIK4, ASIC1, LYZL6, RHBDD2, LINC02961, CHCHD5, RFX2, CLINT1, DHX8, MEF2A,
CHN2, MCL1, GSTO2, TCIM, PRKCH, POTEA, PGM5, ANKRD46, SNPH, SELENOH, SIPA1L3, CISH, LCA10, ACBD5, SSBP2, SYT12, ABCA4, PP13004, DNM1L, GCC2, PCM1, AGAP1, C12orf57, CCDC6, KCNV1,
TTC14, APMAP, TMEM258, SLC43A3, CYP2E1, TTTY11, LAMA5, PEX26, LAS1L, ADGRA1, TPD52L2, ATP6V0D1, LUZP6, STX19, SMIM15, ZNF823, RNPEP, FANCF, VASN, MYG1, UAP1, STN1, DCAF11, FAM169BP, LEAP2,
SLITRK5, LRTM2, MIR4453HG, MPDZ, FRMPD2, MED13L, ULK4, FNTA, XKR7, RBM4B, RHOC, HINFP, RARA, MEF2D, MED7, LOC654342, CPSF6, RPS7, DYNLRB2, LRATD2, CISD1, DHX35, FOXA1, LTN1, PTCD2,
PSMF1, ADORA2A, POLD4, NOP10, BIRC2, OR4A5, ZNF579, BCL3, SPRYD3, RASSF3, KIF11, ZCCHC10, PARG, MRPL52, MON1B, HFM1, CREB3L1, PRPF6, PDE12, LITAF, NDFIP2, DCUN1D4, HMHB1, SCN11A, ENSA,
NRARP, GTPBP4, MIPEP, EPN3, FKBP4, XAGE3, ELK3, SLCO1C1, PPP1R9B, PMP2, DEPDC4, MAPK13, UACA, RNF139, SMCO4, FGFR1, RIMBP2, FMO4, OTUB1, YIPF2, TTC9, EXPH5, ZBTB45, GNB4, GUSBP4,
RASGEF1A, ERGIC2, PIAS2, ZKSCAN5, SMYD2, ENDOD1, ZC3H10, SLC2A9, TPTE, DEF6, MFSD2A, CCNYL2, YWHAB, PTPN12, ILRUN, GSDMA, C11orf52, HILPDA, SYNJ2, KAZALD1, RUVBL2, NR4A2, TECTA, OR4F6, NOB1,
ELOVL6, PHACTR1, RALY, CAB39, DPY19L4, PNN, PLEKHA6, FBN1, CCNJ, PPIP5K2, CLDN17, MXRA8, NEMF, PFKFB3, TRHR, FGD6, CCDC63, GPRIN2, DDIT3, C6orf62, GRB2, ECT2, MPHOSPH6, FBXO38, SUPT4H1,
CDK6, CEBPZ, BDH1, MED4, AP3M1, FKBP14, IMPA1, RSPH3, TADA3, BTG4, DET1, PGCKA1, USP43, MAML3, CCDC90B, MID1, CDIN1, LTC4S, CRKL, LMX1B, RPL32, CRTC2, STMN3, FRG1, XRCC5,
HIGD2A, PEX2, PHF1, PMF1, EIF2AK1, PERP, ZXDA, FASTKD5, METTL2B, TLE3, PPP2R3C, LOC391742, SP1, SET, C5orf34, CTTNBP2NL, AZIN2, OSR1, ME3, NFKB2, SMG7, GRB7, LINC00308, AGGF1, ROCK1,
SAGE1, TTF1, APOD, NOTCH1, AHRR, SLC9A3, LAMP1, AFF4, LIMA1, COPB2, EXOC2, DAB2, IKZF4, TRIM11, LUC7L, SMS, SECISBP2, ONECUT1, ADPRHL1, IFNLR1, SLC17A4, DMTF1, PCBP2, VGLL4, DOP1B,
KHDRBS2, UBL7, NOD1, FKBP3, CENPH, TMF1, WAPL, SPTBN2, ADGRF1, TM9SF2, ZNF608, MEIS2, C11orf65, SLC12A2, PEX12, SACK1H, PIM3, TMEM123, RPL35, TSEN54, GSDMC, RTCA, SNX16, PTPRJ, RAP2A,
LYN, IFT46, JOSD2, RC3H1, ITGAV, MTDH, ERH, FAM76B, COMMD9, PLPP2, RAB26, KDM5A, GLI4, MPPED2, ATP9A, ASAP1, PIGC, TRAPPC3, DDX27, PPP2R1A, RBSN, CARMIL1, OR4Q3, EGFR, CCNT1,
LINC00189, AXDND1, TC2N, GTSE1, ZNF335, MSL1, CEMIP, RDH10, NOL10, TXNRD1, ELF2, ARRDC1-AS1, VPS41, ST6GALNAC4, ARL15, KIF3B, SUDS3, TRIM55, ZC3H12C, AKR1E2, ANKRD42, GGA1, JUN, SULF1, SAP18,
KRT17, HSPA4, CHRM1, KNOP1, RAPGEF3, LFNG, INTS6L, ABHD2, SVIL, SCFD1, FAM135B, OR8U1, VIPR1, TNFSF10, C8orf76, BMS1, CRTC3, SNTB1, NFE2L2, RIPK1, IRS2, SNORA13, MRPS23, SYF2, HMBOX1,
FZD8, HPS6, COL2A1, KRT8, NPM3, POU5F1B, TRIM48, ETFBKMT, RBM22, SETD9, WWC1, ELOCP3, DDOST, SLC9A8, NDUFA2, HPS5, C9orf152, FLJ44385, SCYL3, SMARCA2, VPS13B, RAI14, NFKB1, CTSD, IDH3A,
NPAS4, PSMC3, SSH3, CALCOCO1, VPS25, ZNF254, SELL, ANXA11, MAL2, HDDC3, C8orf44, RBIS, PRKAG2, GPATCH4, GPBP1, CCDC26, SLC29A2, PCDHB2, SLX4IP, DENND1B, PRR5, NFIA, PYROXD2, ZMAT3, SBNO2,
PCYT1A, ATP5MJ, EOMES, PPP1CC, TOMM40L, MAPK1IP1L, LPXN, MAK, ZNF595, MKRN3, SIL1, C11orf24, TDP1, SVOP, PTPN3, DENND1A, PLAC8, TGM2, ARHGAP5-AS1, LIFR, TSSC4, WDR43, SEC61G, GABPA, GABPB1,
CYB5R2, CEP250, MKKS, ZDHHC14, NDUFV1, ZNF675, INTS4, INO80C, SRSF5, AIFM1, UBE2E2, TNS2, UTP3, ZNF490, ARHGAP19, ZNF252P, RFTN1, MROH6, PTGES, NUDT18, ABTB2, PAX7, IER2, BEGAIN, SEMA3E,
TEX26, ALKAL1, RPS6KC1, RPS24, SVIP, MRPL24, SIGLEC16, OR8B8, ESYT1, TMEM200A, VPS37B, LINC00482, KAT6A, F11R, RRM2B, SLC33A1, FNIP2, MCM3AP, DHX37, CPT1A, COX5B, NAA35, ADAM18, CELF2, WTIP,
CYP11B2, TNIP1, ZNF710, ZNF680, NCOA3, DDX23, CAPNS1, FLJ44477, ACSM6, KU-MEL-3, OR9K2, CCNL1, STXBP2, ANK3, MYC, IPO8, EIF1AD, GPR179, TBPL1, USP44, ITPKB, OR2J1, MYEOV, MGC34796, ANO6,
HIC1, ANKRD49, ZNF148, G3BP1, MTFR2, GUCY1A2, MIR7-3HG, HNMT, FBXO32, MRFAP1, CD55, PYM1, CRCP, CRABP2, TMEM174, MON2, RUBCN, KLF10, TKFC, TMEM126B, THAP1, PRDM10-DT, LOC100128655, ANXA3, EGFLAM,
ZBTB38, SLC2A1, ZNF716, GPR84, FCGR2A, DNAJC14, ZBED5, PYGB, PTGFRN, MRPL53, WDR55, OR2F1, IRAK4, MUSK, ZNF713, ARHGAP32, RUBCNL, STMN2, ASPH, AADAT, SRXN1, UNC5CL, OR4D9, STX5, ZNF618,
MX1, NME9, THSD4, TLE1, EFR3A, RCC2, TRUB2, STK24, PRSS27, PSMA4, JUNB, PIGT, STYXL1, WDR24, ALG3, SCAND1, CBR4, SERP1, SMARCD2, RPL29, BCAS4, RSU1, DPP9, STXBP6, SYNJ1,
WDR74, RERG, ST8SIA6, VTCN1, CHST4, NR2F1, MKLN1, DPYSL3, TMBIM1, CCAR2, ST3GAL1, STARD10, RTKN2, SNX19, NAALADL2, TTC6, TRUB1, GPSM1, EIF4EBP1, LSM3, NCOR1P1, SEMA6A, DIP2C-AS1, CAMK1D, SF3B5,
DUSP5, PLET1, SCAF4, SARAF, MEGF8, CTNND1, FUNDC1, FKBP1A, TMEM135, ODF2, LOC646976, FAM180A, FBXO34, GPR108, TERC, GRPEL2, LSG1, DMAP1, SERTAD4, NEK10, MORF4L2, TBC1D9, CALD1, ECSIT, PLEKHA8P1,
FAIM2, EVX1, RPS19, IRF2BPL, ATF7, WASF3, TRIM8, CFAP20DC, EIF6, HDDC2, ZNF74, SYS1, SENP8, NLGN1, ADAM10, BORCS7, UST, ARPC5L, S1PR3, CDC42SE2, SLC7A11, RHOH, SPTLC2, BAZ2A, MED30,
KNTC1, NAIF1, UQCC3, ANKRD13A, NCAM2, ADIPOR2, KIF13B, MRPL44, SACK1C, RTRAF, CYP4X1, HUNK, SNRPA1, TACO1, GFM2, CYB561A3, NPY4R, EIF2B5, HSH2D, MEF2C, MFAP3L, C3AR1, GRM4, EEF1A1, LOC439951,
IGSF9, LPCAT1, EOLA2, VASP, IFT140, USP35, TRAPPC6B, TRIP4, ANKZF1, NAT1, IRF1, RAD51B, ZNF250, ZHX2, ARMCX4, MTIF2, TRAPPC9, CD5, COX7C, CHMP4B, STARD4, APP, SF3A3, ACSL3, PXDC1,
LINC01547, ATP6V1D, DPAGT1, CMTM7, SRPRA, OR4C46, CEP120, ZNF569, HAS2, TIMM10, CD36, KIF16B, MORC3, FZD1, ZNF529, PER2, FRAT2, EMB, CEP152, NDUFAF1, IVD, NKAPP1, C6orf132, FFAR4, NTN4,
EAPP, SLC30A6, SYPL1, ZDHHC5

Link: http://www.ncbi.nlm.nih.gov/gene/2001
